Disease: Rafiq syndrome
Species: Danio rerio
Database: Alliance of Genome Resources disease annotations
Description: An autosomal recessive intellectual developmental disorder that is characterized by variably impaired intellectual and motor development, a characteristic facial dysmorphism, truncal obesity, and hypotonia and that has material basis in homozygous mutation in the MAN1B1 gene on chromosome 9q34.
Identifier: DOID:0081097
Synonyms: CDG2U; MAN1B1-CDG; MAN1B1-RELATED CONDITION; MAN1B1-RELATED DISORDER; Mental Retardation, Autosomal Recessive 15; MRT15
Parent terms: is a autosomal recessive intellectual developmental disorder
Evidence codes: IEA electronic annotation

Associated genes (2):
- man1b1b (mannosidase, alpha, class 1B, member 1b): implicated via orthology, IEA based on MAN1B1 (Hsa)
- man1b1a (mannosidase, alpha, class 1B, member 1a): implicated via orthology, IEA based on MAN1B1 (Hsa)
